# adult-onset distal myopathy due to VCP mutation

Organism: Homo sapiens
Source: GenCC gene-disease validity submissions

Genes (1):
- VCP (valosin containing protein): supportive (autosomal dominant, Orphanet) PMID:21684747

Identifier: MONDO:0018006
